Gene set: ftc
Species: Homo sapiens
Database: Harmonizome dataset GeneRIF Biological Term Annotations
Set type: biological term
Association: gene-biological term associations from literature-supported statements describing functions of genes
Measurement: association by literature curation

Genes (7):
AKT1, CDKN1B, GJB2, HTRA1, PIK3CA, RASAL1, THRB
